Set: chondroblast
Species: Homo sapiens
Database: Harmonizome dataset TISSUES Text-mining Tissue Protein Expression Evidence Scores
Description: An immature cartilage-producing cell. (BRENDA Tissue and Enzyme Source Ontology, BTO_0003607)
Set type: tissue
Association: protein-tissue associations from automated text-mining of biomedical literature
Measurement: association by text-mining

Genes (127):
- SOX9 (SRY-box transcription factor 9)
- SOX5 (SRY-box transcription factor 5)
- BMP2 (bone morphogenetic protein 2)
- ALPG (alkaline phosphatase, germ cell)
- ALPL (alkaline phosphatase, biomineralization associated)
- ALPP (alkaline phosphatase, placental)
- BGLAP (bone gamma-carboxyglutamate protein)
- RUNX2 (RUNX family transcription factor 2)
- ACAN (aggrecan)
- SOX6 (SRY-box transcription factor 6)
- ZFTA (zinc finger translocation associated)
- COL2A1 (collagen type II alpha 1 chain)
- THY1 (Thy-1 cell surface antigen)
- SEC24C (SEC24 homolog C, COPII component)
- DLX5 (distal-less homeobox 5)
- MSX2 (msh homeobox 2)
- TGFB1 (transforming growth factor beta 1)
- BMP6 (bone morphogenetic protein 6)
- CD34 (CD34 molecule)
- FN1 (fibronectin 1)
- CD44 (CD44 molecule (IN blood group))
- SPARC (secreted protein acidic and cysteine rich)
- BMP7 (bone morphogenetic protein 7)
- PRTG (protogenin)
- SP7 (Sp7 transcription factor)
- COL11A2P1 (collagen type XI alpha 2 pseudogene 1)
- SPP1 (secreted phosphoprotein 1)
- SEC24D (SEC24 homolog D, COPII component)
- MYOD1 (myogenic differentiation 1)
- FGFR3 (fibroblast growth factor receptor 3)
- TGFB3 (transforming growth factor beta 3)
- SLC20A2 (solute carrier family 20 member 2)
- PCNA (proliferating cell nuclear antigen)
- ITGA11 (integrin subunit alpha 11)
- OSTF1 (osteoclast stimulating factor 1)
- ELN (elastin)
- IHH (Indian hedgehog signaling molecule)
- UGDH (UDP-glucose 6-dehydrogenase)
- ADIG (adipogenin)
- NOG (noggin)
- PTH (parathyroid hormone)
- COL10A1 (collagen type X alpha 1 chain)
- PTHLH (parathyroid hormone like hormone)
- FOXF2 (forkhead box F2)
- MRTFB (myocardin related transcription factor B)
- TNC (tenascin C)
- BMP3 (bone morphogenetic protein 3)
- IGF1 (insulin like growth factor 1)
- ANKH (ANKH inorganic pyrophosphate transport regulator)
- FGF18 (fibroblast growth factor 18)
- ADAM12 (ADAM metallopeptidase domain 12)
- WNT7A (Wnt family member 7A)
- BMPR2 (bone morphogenetic protein receptor type 2)
- IGF1R (insulin like growth factor 1 receptor)
- RB1CC1 (RB1 inducible coiled-coil 1)
- SLC2A6 (solute carrier family 2 member 6)
- GDF10 (growth differentiation factor 10)
- TP53 (tumor protein p53)
- S100G (S100 calcium binding protein G)
- COL11A2 (collagen type XI alpha 2 chain)
- FOSL2 (FOS like 2, AP-1 transcription factor subunit)
- ADAM23 (ADAM metallopeptidase domain 23)
- TGFBI (transforming growth factor beta induced)
- FOXD2 (forkhead box D2)
- BGN (biglycan)
- LTF (lactotransferrin)
- ENO2 (enolase 2)
- IBSP (integrin binding sialoprotein)
- SRY (sex determining region Y)
- MKI67 (marker of proliferation Ki-67)
- DLX6 (distal-less homeobox 6)
- RB1 (RB transcriptional corepressor 1)
- SLC2A9 (solute carrier family 2 member 9)
- PLVAP (plasmalemma vesicle associated protein)
- AACS (acetoacetyl-CoA synthetase)
- MIA (MIA SH3 domain containing)
- FANCB (FA complementation group B)
- COL11A1 (collagen type XI alpha 1 chain)
- EZR (ezrin)
- HOXB2 (homeobox B2)
- ECM1 (extracellular matrix protein 1)
- COMP (cartilage oligomeric matrix protein)
- ADAM22 (ADAM metallopeptidase domain 22)
- LGALS1 (galectin 1)
- MSX1 (msh homeobox 1)
- BMP4 (bone morphogenetic protein 4)
- PLOD2 (procollagen-lysine,2-oxoglutarate 5-dioxygenase 2)
- DCN (decorin)
- EPHA5 (EPH receptor A5)
- NFKB2 (nuclear factor kappa B subunit 2)
- CYGB (cytoglobin)
- MYOM2 (myomesin 2)
- ADAM28 (ADAM metallopeptidase domain 28)
- PAX1 (paired box 1)
- KLRC3 (killer cell lectin like receptor C3)
- HDLBP (high density lipoprotein binding protein)
- TWIST2 (twist family bHLH transcription factor 2)
- DSPP (dentin sialophosphoprotein)
- WNT1 (Wnt family member 1)
- FGF1 (fibroblast growth factor 1)
- IDH1 (isocitrate dehydrogenase (NADP(+)) 1)
- NR4A3 (nuclear receptor subfamily 4 group A member 3)
- SDC3 (syndecan 3)
- LRP5 (LDL receptor related protein 5)
- AIRE (autoimmune regulator)
- MAPK9 (mitogen-activated protein kinase 9)
- FGFR2 (fibroblast growth factor receptor 2)
- LOX (lysyl oxidase)
- FGFR1 (fibroblast growth factor receptor 1)
- DPP7 (dipeptidyl peptidase 7)
- MATN3 (matrilin 3)
- HOXA2 (homeobox A2)
- DLX1 (distal-less homeobox 1)
- NANOG (Nanog homeobox)
- HBA1 (hemoglobin subunit alpha 1)
- ACVR1 (activin A receptor type 1)
- MATN1 (matrilin 1)
- HBA2 (hemoglobin subunit alpha 2)
- MDM2 (MDM2 proto-oncogene)
- LGALS3 (galectin 3)
- ACP3 (acid phosphatase 3)
- ADAM9 (ADAM metallopeptidase domain 9)
- ITGAM (integrin subunit alpha M)
- YWHAQ (tyrosine 3-monooxygenase/tryptophan 5-monooxygenase activation protein theta)
- RARS1 (arginyl-tRNA synthetase 1)
- BCHE (butyrylcholinesterase)
- RRAS (RAS related)
